GO term: regulation of adenylate cyclase-inhibiting adrenergic receptor signaling pathway
Species: Macaca mulatta
Database: Gene Ontology annotations
Description: Any process that modulates the frequency, rate or extent of an adenylate cyclase-inhibiting adrenergic receptor signaling pathway activity. An adrenergic receptor signaling pathway is the series of molecular signals generated as a consequence of an adrenergic receptor binding to one of its physiological ligands.
Identifier: GO:0071877
Synonyms: regulation of adrenergic receptor signaling pathway; regulation of adrenergic receptor signalling pathway
Parent terms: is a regulation of G protein-coupled receptor signaling pathway
Regulates: regulates adenylate cyclase-inhibiting adrenergic receptor signaling pathway
Aspect: biological process
Evidence codes: IEA electronic annotation

Genes annotated directly (1):
- RGS2 (regulator of G protein signaling 2): involved in, IEA
